Organism: Mus musculus (genes given as human orthologs)
Source: Harmonizome dataset MPO Gene-Phenotype Associations
Set type: phenotype
Association: gene-phenotype associations from phenotyping studies of knockout mice
Measurement: association by various assays depending on phenotype

Genes (10):
CTNNB1 TNF IL7 MAP3K14 SELL LTA LTB CIITA HR TOX

Gene list: abnormal popliteal lymph node morphology
any structural anomaly of the lymph nodes which drain the legs (Mammalian Phenotype Ontology, MP_0002352)
Link: http://www.informatics.jax.org/searches/Phat.cgi?id=MP:0002352
